# response to DNA damage checkpoint signaling

Organism: Sus scrofa
Source: Gene Ontology annotations
Aspect: biological process
Evidence codes: IEA electronic annotation

A process that occurs in response to signals generated as a result of DNA damage checkpoint signaling.

Genes annotated directly (1):
- SMC1A (structural maintenance of chromosomes 1A): involved in, IEA

Identifier: GO:0072423
Synonyms: DNA damage checkpoint effector process; response to signal involved in DNA damage checkpoint
Parent terms: is a response to DNA integrity checkpoint signaling
